Organism: Candida dubliniensis CD36
Source: Gene Ontology annotations
Aspect: biological process
Evidence codes: IEA electronic annotation

Genes annotated directly (1):
- CD36_64604 (aspartate/glutamate transporter): acts upstream of or within, IEA

GO term: L-serine transmembrane import into vacuole
The directed movement of L-serine into the vacuole across the vacuolar membrane.
Identifier: GO:0090516
Parent terms: is a L-serine transport; is a neutral amino acid transmembrane import into vacuole; is a L-alpha-amino acid transmembrane transport
